Organism: Mus musculus (genes given as human orthologs)
Source: Harmonizome dataset MPO Gene-Phenotype Associations
Set type: phenotype
Association: gene-phenotype associations from phenotyping studies of knockout mice
Measurement: association by various assays depending on phenotype

Genes (130):
CERT1 SOD1 SLC6A4 CREM BCAR1 MAPK14 FGF2 SCN5A ADM MYL2 IER3 XIAP MYH6 CAV3 CACNA1C FHOD3 SHC1 XIRP1 KRAS MIR208A CACNA2D1 CNOT3 CSRP3 RYR2 TIMP3
APLN MYBPC3 TNNT2 DES NEDD4L GIPC1 COL1A1 HOPX APLNR MB EFNA1 HPRT1 MIR22 CASQ2 RXRA AIFM1 IVNS1ABP MYH10 LEP MEF2C LIMS2 CAV1 SRL TBX20 TTN
THRA PLAT LDB3 ARSB PTPN11 MYOZ2 IL18 NGF ATP1A2 PLCE1 KLK3 NKX2-5 PNPLA2 CLU PPP1R13L ATP1A1 ACE2 NOL3 TRPM2 NOS3 MAP3K1 LAMA4 THBS4 ITGB3 RBM20
VEGFA ATE1 LAMP2 PLIN5 TPH1 FKBP1A HSPB8 HCN4 NEK6 NOS1 CKM KLF15 IL6 SMAD7 MMP9 DNM1L S100A1 SLC4A1 HEY2 TXNIP GJC1 GRK2 MAPK8 VAV3 IRX4
MED30 SPEG ATP2A2 IDUA VCL GJA1 PDLIM3 PPARGC1A LMNA NRG1 SOD2 MYLK3 ADIPOQ EP300 CTNNA3 SPP1 ADRA1B CDC42 NDUFS6 HAND2 GLRX3 ADCY6 COX7A1 LEPR MAPK1
SLC6A6 HBEGF RAF1 PAX3 CORIN

Gene set: decreased cardiac muscle contractility
inability or reduced ability of the heart muscle to shorten or to develop increased tension, often measured by dP/dT max, fractional shortening (FS), velocity of circumferential fiber shortening (Vcfc), peak of aortic outflow velocity (PAV), and ventricular ejection fraction volume (Mammalian Phenotype Ontology, MP_0005140)
Link: http://www.informatics.jax.org/searches/Phat.cgi?id=MP:0005140
